Organism: Homo sapiens
Source: Enrichr library Rare Diseases AutoRIF Gene Lists
Set type: genes associated with a disease
Resource: https://amp.pharm.mssm.edu/geneshot/

Genes (21):
TNF, FERMT3, CD34, CD4, HP, NMS, MMUT, CRP, TLR2, IL17A, LAD1, CD14, CD59, IL17C, ITGB2, MAPDA, ITGAM, SCT, ICAM1, ITGB1BP2, TLR4

Set: Leukocyte adhesion deficiency type 1
